Disease: ectodermal dysplasia 9
Species: Mus musculus
Database: Alliance of Genome Resources disease annotations
Description: A pure hair and nail ectodermal dysplasia that has material basis in homozygous or compound heterozygous mutation in the HOXC13 gene on chromosome 12q13.13.
Identifier: DOID:0111656
Synonyms: ECTD9; ectodermal dysplasia 9, hair/nail type; HOXC13-related disorder
Parent terms: is a autosomal recessive disease; is a pure hair and nail ectodermal dysplasia
Evidence codes: IEA electronic annotation

Associated genes (1):
- Hoxc13 (homeobox C13): implicated via orthology, IEA based on HOXC13 (Hsa)
